Relations of Homo sapiens MORN4 in MSigDB transcription factor motif sets, through Pathway Commons

MORN4 has its expression controlled by FOXO4; LEF1; NF1; PCBP1; SRY; YY1.